Organism: Homo sapiens
Source: miEAA, NPInter precursor

microRNAs (1):
- hsa-mir-411

microRNA set: ANKRD28
